Set: endodeoxyribonuclease activity, producing 5'-phosphomonoesters
Species: Homo sapiens
Database: Harmonizome dataset GO Molecular Function Annotations 2023
Description: Catalysis of the hydrolysis of ester linkages within deoxyribonucleic acids by creating internal breaks to yield 5'-phosphomonoesters. (Gene Ontology, GO_0016888)
Link: http://amigo.geneontology.org/amigo/term/GO:0016888
Set type: molecular function
Association: gene-molecular function associations from curated gene annotations
Measurement: association by literature curation

Genes (9):
FEN1, DICER1, GEN1, DNA2, SLX1A, ENDOV, EXO1, FSCN1, APEX1
